GO term: pyroptotic cell death
Species: Canis lupus familiaris
Database: Gene Ontology annotations
Description: A inflammatory cell death process associated with the generation of pyrogenic mediators that result from the activation of gasdermins.
Identifier: GO:0141201
Parent terms: is a programmed cell death; is a pyroptotic inflammatory response
Aspect: biological process
Evidence codes: IBA biological aspect of ancestor; IEA electronic annotation

Genes annotated directly (3):
- GSDMD (gasdermin D): involved in, IEA
- GSDME (gasdermin E): involved in, IBA
- NINJ1 (ninjurin 1): involved in, IBA
